GO term: extrinsic apoptotic signaling pathway via death domain receptors
Species: Mus musculus
Database: Gene Ontology annotations
Description: The series of molecular signals in which a signal is conveyed from the cell surface to trigger the apoptotic death of a cell. The pathway starts with a ligand binding to a death domain receptor on the cell surface, and ends when the execution phase of apoptosis is triggered.
Identifier: GO:0008625
Synonyms: induction of apoptosis via death receptors
Parent terms: is a extrinsic apoptotic signaling pathway
Child terms with annotated genes: TRAIL-activated apoptotic signaling pathway (9)
Aspect: biological process
Evidence codes: IBA biological aspect of ancestor; IDA direct assay; IEA electronic annotation; IGI genetic interaction; IMP mutant phenotype; IPI physical interaction; ISO sequence orthology; ISS sequence or structural similarity; NAS non-traceable author statement; TAS traceable author statement

Genes annotated directly (34):
- Bad (BCL2-associated agonist of cell death): acts upstream of or within, IMP PMID:12431371
- Bag3 (BCL2-associated athanogene 3): acts upstream of or within, ISO PMID:10597216
- Bax (BCL2-associated X protein): acts upstream of or within, IDA PMID:10597216
- Bcl2 (B cell leukemia/lymphoma 2): acts upstream of or within, ISO PMID:10597216
- Bex3 (brain expressed X-linked 3): acts upstream of or within, IPI with Ngfr PMID:10764727
- Bloc1s2 (biogenesis of lysosomal organelles complex-1, subunit 2): involved in, IEA; ISO; ISS PMID:18188704
- Casp8 (caspase 8): acts upstream of or within, IMP (occurs in hepatocyte; occurs in liver) PMID:15322156; IMP (occurs in extraembryonic component) PMID:15322156 | involved in, TAS PMID:29053143; IBA; IEA; ISO
- Casp8ap2 (caspase 8 associated protein 2): acts upstream of or within, IDA PMID:10235259 | involved in, IBA; IEA; ISO
- Cflar (CASP8 and FADD-like apoptosis regulator): involved in, IBA
- Dab2ip (disabled 2 interacting protein): involved in, IEA; ISO
- Dapk1 (death associated protein kinase 1): acts upstream of or within, IMP PMID:15010850; IGI with Itprip PMID:20053891
- Daxx (Fas death domain-associated protein): involved in, ISO
- Ddx3x (DEAD box helicase 3, X-linked): involved in, ISS; ISO
- Ddx47 (DEAD box helicase 47): involved in, ISS; IEA; ISO
- Dedd (death effector domain-containing): acts upstream of or within, IDA PMID:9774341 | involved in, IBA
- Dedd2 (death effector domain-containing DNA binding protein 2): involved in, IBA; IEA; ISO
- Dele1 (DAP3 binding cell death enhancer 1): involved in, ISS; IEA; ISO
- Fadd (Fas associated via death domain): acts upstream of or within, ISO | involved in, TAS PMID:29053143; ISS; IEA; ISO
- Fas (Fas cell surface death receptor): acts upstream of or within, IMP PMID:10429671; IDA PMID:10588860; IGI with Bad PMID:12431371; IMP PMID:12431371; 8 more | involved in, IDA PMID:10950869; ISO
- Fasl (Fas ligand): acts upstream of or within, IDA PMID:10588860; IDA (occurs in mast cell; occurs in bone marrow) PMID:15039234; ISO PMID:26582200 | involved in, IBA; ISO; IEA
- Gabarap (gamma-aminobutyric acid receptor associated protein): involved in, ISS; IEA; ISO
- Il18 (interleukin 18): involved in, TAS PMID:11714750
- Moap1 (modulator of apoptosis 1): involved in, IEA; ISO
- Nf1 (neurofibromin 1): acts upstream of or within, IGI with Pik3r1 (occurs in mast cell; occurs in bone marrow) PMID:15039234; IMP (occurs in mast cell; occurs in bone marrow) PMID:15039234
- Ngf (nerve growth factor): involved in, IEA; ISO
- Pidd1 (p53 induced death domain protein 1): acts upstream of or within, IGI with Fadd PMID:16183742
- Pik3r1 (phosphoinositide-3-kinase regulatory subunit 1): acts upstream of or within, IGI with Nf1 (occurs in mast cell; occurs in bone marrow) PMID:15039234; IMP (occurs in mast cell; occurs in bone marrow) PMID:15039234
- Ripk1 (receptor (TNFRSF)-interacting serine-threonine kinase 1): involved in, TAS PMID:29053143
- Rock2 (Rho-associated coiled-coil containing protein kinase 2): acts upstream of or within, IGI with Fas (occurs in fibroblast) PMID:16365167; IGI with Raf1 (occurs in fibroblast) PMID:16365167
- Sort1 (sortilin 1): involved in, ISO
- Tnf (tumor necrosis factor): acts upstream of or within, IGI with Bad PMID:12431371; IGI with Stk3 (occurs in hepatocyte) PMID:20080598; IGI with Stk4 (occurs in hepatocyte) PMID:20080598 | involved in, IBA; IEA; ISO
- Tnfrsf10b (tumor necrosis factor receptor superfamily, member 10b): involved in, ISO
- Tnfrsf1a (tumor necrosis factor receptor superfamily, member 1a): involved in, TAS PMID:29053143
- Tradd (TNFRSF1A-associated via death domain): involved in, TAS PMID:29053143; IEA

Shown not to apply (1):
- Bcl2l10 (Bcl2-like 10): acts upstream of or within, ISO PMID:11689480

Complexes and other annotated entities (1):
- Caspase-8 complex: involved in, NAS PMID:21368762

Further genes annotated to more specific terms (5):
Prnp, Tnfsf10, Zdhhc3, Spi1, Tnfrsf22
